Organism: Danio rerio
Source: Alliance of Genome Resources disease annotations
Evidence codes: IEA electronic annotation

Associated genes (3):
- il13 (interleukin 13): implicated via orthology, IEA based on IL13 (Hsa)
- kita (KIT proto-oncogene, receptor tyrosine kinase a): marker via orthology, IEA based on KIT (Hsa) | implicated via orthology, IEA based on KIT (Hsa), Kit (Mmu)
- kitb (KIT proto-oncogene, receptor tyrosine kinase b): implicated via orthology, IEA based on KIT (Hsa), Kit (Mmu) | marker via orthology, IEA based on KIT (Hsa)

Further genes annotated to more specific terms (1):
asxl1

Disease: mastocytosis
A heterogenous group of disorders characterized by the abnormal increase of MAST CELLS in only the skin (MASTOCYTOSIS, CUTANEOUS), in extracutaneous tissues involving multiple organs (MASTOCYTOSIS, SYSTEMIC), or in solid tumors (MASTOCYTOMA).
Identifier: DOID:350
Synonyms: Mast Cell Disease; Mast-Cell Diseases; mast cell hyperplasia; Mastocytoses
Parent terms: is a skin disease; is a Connective Tissue Neoplasms; is a leukocyte disease
Child terms with annotated genes: systemic mastocytosis (1)
